Organism: Rattus norvegicus
Source: Rat Genome Database disease ontology annotations
Evidence codes: ISO sequence orthology; ISS sequence or structural similarity

Genes annotated directly (1):
- Crygd (crystallin, gamma D): ISO from OMIM; ISS from MouseDO

Disease: cataract 4 multiple types
A cataract that has material basis in heterozygous mutation in the gamma-D-crystallin gene (CRYGD) on chromosome 2q33.
Identifier: DOID:0110234
Synonyms: CACA; cataract 4; cataract 4, multiple types, with or without microcornea; CCA3; congenital blue dot type cataract, 3; congenital cataract, cerulean type 3
Parent terms: is a autosomal dominant disease; is a cataract
